GO term: synaptic transmission, dopaminergic
Species: Drosophila melanogaster
Database: Gene Ontology annotations
Description: The vesicular release of dopamine. from a presynapse, across a chemical synapse, the subsequent activation of dopamine receptors at the postsynapse of a target cell (neuron, muscle, or secretory cell) and the effects of this activation on the postsynaptic membrane potential and ionic composition of the postsynaptic cytosol. This process encompasses both spontaneous and evoked release of neurotransmitter and all parts of synaptic vesicle exocytosis. Evoked transmission starts with the arrival of an action potential at the presynapse.
Identifier: GO:0001963
Synonyms: dopaminergic synaptic transmission
Parent terms: is a chemical synaptic transmission
Child terms with annotated genes: dopamine uptake involved in synaptic transmission (1)
Aspect: biological process
Evidence codes: IBA biological aspect of ancestor; IEA electronic annotation; IMP mutant phenotype

Genes annotated directly (2):
- Manf (Mesencephalic astrocyte-derived neurotrophic factor): involved in, IMP PMID:19164766
- ple (pale): involved in, IBA

Genes annotated directly: involved in, IEA (4):
Dop1R1, Dop1R2, Dop2R, DopEcR

Further genes annotated to more specific terms (1):
DAT
